Organism: Homo sapiens
Source: LncTarD

Positively regulated targets (1):
- PDPK1 (3-phosphoinositide dependent protein kinase 1): Gastric cancer, cell invasion(+);cell migration(+);cell metastasis(+); PMID 31988283

Regulator (lncRNA or gene): AC093818.1
